Organism: Mus musculus
Source: miEAA, GO Annotations indirect mature

microRNAs (32):
mmu-miR-759, mmu-miR-200b-3p, mmu-miR-136-5p, mmu-miR-694, mmu-miR-10b-5p, mmu-miR-1199-5p, mmu-miR-3089-5p, mmu-miR-431-5p, mmu-miR-452-3p, mmu-miR-804, mmu-miR-876-5p, mmu-miR-298-5p, mmu-miR-1954, mmu-miR-3082-5p, mmu-miR-709, mmu-miR-665-3p, mmu-miR-669n, mmu-miR-10a-5p, mmu-miR-1192, mmu-miR-881-3p, mmu-miR-706, mmu-miR-1195, mmu-miR-188-5p, mmu-miR-15a-5p, mmu-miR-429-3p,
mmu-miR-200c-3p, mmu-miR-495-3p, mmu-miR-374c-5p, mmu-miR-363-5p, mmu-miR-669e-5p, mmu-miR-5106, mmu-miR-339-5p

microRNA set: SUMO-specific endopeptidase activity (GO:0070139)
